Organism: Macaca mulatta
Source: Gene Ontology annotations
Aspect: biological process
Further genes annotated only to more specific terms: 796
Evidence codes: IEA electronic annotation

Genes annotated directly: involved in, IEA (21):
APP, DNAJC1, TRIB1, EIF2AK4, PLXNB2, APOE, CDK5RAP1, BANK1, LDLR, PPP1R15B, ABCA2, LRP1, LOC114675515, PPP1R15A, PML, PINK1, MTOR, PM20D2, CUL4A, TARBP2, BAK1

GO term: regulation of protein metabolic process
Any process that modulates the frequency, rate or extent of the chemical reactions and pathways involving a protein.
Identifier: GO:0051246
Synonyms: regulation of protein metabolism
Parent terms: is a regulation of macromolecule metabolic process; is a regulation of primary metabolic process
Regulates: regulates protein metabolic process
Child terms with annotated genes: regulation of translation (248); regulation of proteolysis (88); regulation of protein modification process (164); regulation of granulocyte macrophage colony-stimulating factor production (12); regulation of hepatocyte growth factor production (1); regulation of lymphotoxin A production (1); regulation of protein catabolic process (303); regulation of hemoglobin biosynthetic process (6); regulation of lipoprotein metabolic process (4); positive regulation of protein metabolic process (401); negative regulation of protein metabolic process (320); regulation of angiotensin metabolic process (1); regulation of amyloid precursor protein catabolic process (35); regulation of glycoprotein metabolic process (31); regulation of protein maturation (31); regulation of amyloid fibril formation (14)
